Organism: Homo sapiens
Source: DISEASES (Jensen lab), knowledge channel; confidence from 1 to 5

Genes annotated directly (1):
- SLC12A6 (solute carrier family 12 member 6): confidence 5, MedlinePlus

Term: agenesis of the corpus callosum with peripheral neuropathy
A neurodegenerative disease characterized by autosomal recessive inheritance with early onset of severe sensory-motor polyneuropathy, variable degree of agenesis of the corpus callosum, amyotrophy, hypotonia, and cognitive impairment that has material basis in homozygous or compound heterozygous mutation in the SLC12A6 gene on chromosome 15q14.
Identifier: DOID:0090003
Synonyms: ACCPN; agenesis of corpus callosum with neuronopathy; agenesis of corpus callosum with peripheral neuropathy; Agenesis of Corpus Callosum with Polyneuropathy; Andermann syndrome; Charlevoix disease
Parent terms: is a autosomal recessive disease; is a neurodegenerative disease; is a neuropathy; is a Agenesis of Corpus Callosum
